Organism: Homo sapiens
Source: Harmonizome dataset JASPAR Predicted Transcription Factor Targets
Set type: transcription factor
Association: target gene-transcription factor associations predicted using known transcription factor binding site motifs
Measurement: association by computational motif search

Genes (2911):
PXDC1, CDK6, KLHL25, G6PC1, NOAZFP, DLX2, CCN2, DNAJC8, AGAP3, ANKRD36, NUP62, SERTAD4, ZNF22-AS1, USP20, MIR488, AQR, STAT5B, TMC3, PABIR2, SCLT1, LYPD1, CDCA4, THAP2, NAV3, ZBTB38,
CCDC7, CA10, WDR81, GNL1, TMEM196, CHRDL1, MIR30D, BLOC1S5, KRTAP5-2, DNAJC9, GLYATL3, CTSV, AMY1C, RHEBL1, OBI1, VARS1, GHRHR, C4orf51, OR11H6, CT55, NAMPT, CCT6B, MRPS28, OR7G2, KRTAP19-3,
RFLNB, B4GALNT2, RUNDC1, CENPC, DSN1, PIGM, MIR4294, HYAL1, BPIFA4P, SLA, NEK5, CACNB4, RPS13, CDT1, GTF3A, WDR19, SLCO1A2, SMARCD2, MRO, MAGOHB, CLVS2, DEFB110, ZFY, ZBTB44, SH3BGR,
ASPG, RAB7A, NTPCR, MIR507, MIR34C, UBTD2, S1PR1, STON1, ATP4A, CSDE1, SLC37A2, CYP21A2, UBASH3A, FADS2, BTC, SACK1F, PCDHA2, FGF23, ELAPOR2, GNL3L, ANKRD42, MOSPD3, SLC17A2, OR2L1P, EYS,
SYNGR1, FCGR1A, ODF2L, HCCAT5, CDC40, TTLL4, FAM178B, HJV, TLK1, RMDN2, KICS2, GPR83, DNAJC12, VCY, CREM, SYNJ1, EBF3, PLP2, CACNA2D3, EHD1, EFCAB7, PCDHB5, ERBB2, MFAP1, OCLM,
ADAM5, ROCK2, RAD9A, OR5AC2, SLCO1B7, PEX14, GARIN4, RBM14-RBM4, PGD, MINK1, OR6N1, CYP2C18, OSTF1, GPR176, PPP1R15B, SLC9A5, COL11A2, ABLIM1, CCDC169-SOHLH2, HLA-G, GARIN2, MANSC1, DYNLT3, SCYL3, DHX32,
GALNT14, MIR4276, PDCD6, LMAN1L, ZBTB49, MIR148B, GTF2A1L, MIR1256, SMAP2, CCDC91, PCDH18, SEC14L5, FAM47A, TOX4, PPP1R12A, DLEU1, PLEKHG4B, TRIM10, ZNF419, EXOC7, LOC284379, ARHGAP21, CYTH3, YWHAZ, RAB21,
SNORD116-12, EIF3I, TMEM266, SF3A2, SOSTDC1, HS6ST2, MIR4283-1, STK31, LARP6, NCRUPAR, IGBP1P1, EIF4EBP3, DRD3, MYL12A, BEX4, MIR484, UROD, AMMECR1, RAD52, SMR3B, GIPC2, TBC1D12, FMO5, SH3YL1, NLRP3,
HMGCS1, NR3C1, RBM3, HNRNPA0, ELP3, MORC4, HPYR1, MIR190A, CCDC30, BBX, TIMM21, ACAN, BCAS4, IBTK, OLIG2, SNORD11, PRELID3B, MIR105-1, LYNX1, NHP2, IFT70B, GTF2H5, PAX3, GNG8, EFHC1,
FAXDC2, KRTAP4-2, CAPN1, ZNF641, PDE4D, AGPAT4-IT1, NHLRC2, PTGFR, ZKSCAN8, SCNM1, SMIM19, OR14I1, BLOC1S1, BBIP1, SERPINB5, ZNF30, HDLBP, LINC00029, MRPS5, HSD11B1, NPTN, CYP4Z2P, S100A13, SLC35D4, VEGFC,
SNAR-I, MTLN, HHAT, TMEM108, LIN9, CSN1S1, SHISA9, SLC4A4, NADSYN1, RSAD2, POU2F1, RABGAP1, ANAPC7, RDH10, ACIN1, TXNRD1, SNORD113-4, SLC25A3, ILK, GPRC6A, FOXD4, CHCT1, BMS1P1, CTNNBL1, OR13C4,
CAV1, PHF20, CTU2, EIF2B1, C8orf44-SGK3, H2BW1, MIR1278, THNSL1, MAPK10, ADGRE4P, ZNF154, PPP1R16A, LIMD1, TM4SF19-DYNLT2B, ACTL10, SOCS5, AVPR2, PIAS2, LOC285629, ZNF443, COPS7A, CFAP68, TRPC7, SNORA70D, DNAJC5G,
CLUL1, LOC100133920, ZNF317, ORMDL1, TRPC6, RBPJ, EDEM1, RASA4CP, YAF2, ATP6AP2, MIR29B1, CD86, PI4K2B, OR5T1, PTH2R, CHL1, NWD2, RFC4, TMEM256-PLSCR3, TTTY19, SPDYE4, WDR7, ZNF71, MCU, CLEC6A,
MIR3650, RNF20, SFMBT2, OR10H5, RPF2, ZNF207, DMC1, MIR1296, NSG1, CLK1, HACD2, LOC100506548, ANGPT4, ANO6, CLDN24, TMEM237, OR4S1, TIMP3, LRRC39, LOC100289361, MRPL17, CCDC85A, VAV3, SNORD114-22, SPINK2,
CDKN2A, LORICRIN, PQBP1, CARNMT1, RAPGEF2, RNF121, PRDM5, LGALS3BP, EXO1, ZNF146, SLC25A30, KRTAP2-2, MIR874, TMEM31, SIK3, LRBA, ANKHD1-EIF4EBP3, HLA-E, AUP1, MATN4, PPM1K, SERHL, AMOT, USP30, CYLC1,
TAS2R8, OSGEP, FILIP1, TM2D2, IFITM1, MIR23A, NKAPD1, KIF2B, AFF2, ZNF43, ZNF484, PKHD1L1, MADD, ANKRD28, ARF4, KLRK1, ZNF679, LIN54, LOC153684, SNORD114-4, KANSL1, RNASE10, AP1AR, TKFC, ENTPD7,
HLA-DOA, SYK, OXLD1, HOXB9, SPAG9, PNMA8A, SAMHD1, COL11A1, SEZ6L, LOC100287042, KLHDC1, RHEB, HPF1, CLEC3B, UTS2B, ALCAM, ZNF830, TRIM25, MIR216B, MIR518B, GNGT1, SYNE2, SDCBP2, BLTP1, CCNQP1,
TMEM250, LINC02872, CYB561, SPINT1, CXCR5, LRRIQ3, PCSK1, MYH8, LDOC1, ACP1, SERF2, STK33, GDNF, PPM1G, SIRPB1, TTC23L, OR13C5, SLC24A5, NOL4L, GAD2, SLC31A1, MIR3165, CDX2, CXCR2, NBPF1,
PLA2G4F, FZD6, SPHAR, OR4C13, PROCA1, FBXW9, CAMK2B, SUV39H2, MIR197, SERF2-C15ORF63, LOC284009, MNMIP1, ARID1B, WASHC2A, NLRP7, SCOC, ANAPC1, IPO7, RMRP, CCDC116, ORAI1, EHMT2, CCDC110, FAM163A, PRR32,
SEMA4D, NAA40, SERPINB7, MACROD2, C3orf22, CNTN6, UPF3A, LRCH3, EHD4, SLC6A5, TMEM232, TGFB1, HP1BP3, RAG2, RNPEP, BCAT1, MFGE8, PPM1E, UTY, AKR7A2P1, ABHD14A-ACY1, IL4I1, VMO1, CDIN1, NFE2,
TYRP1, OR52B2, LOC440040, ARSB, MTMR12, TRA2A, SLC2A10, GYS2, ZNF112, SDHD, TSC22D2, ASCL3, H3-3B, KIF2A, HP, CT62, FBXW10, TBC1D31, MIR3926-2, RAD21, ZNF775, FGR, PLEKHB1, PEX26, SLC25A33,
SLC35F1, SLC2A3, AVEN, RAD9B, RGPD2, CCT2, RNF144B, CA2, PDCD2, ZC3H15, PTK2B, ZNF271P, MIR301A, MIR215, FAM219A, UFM1, CLEC2L, CHIA, ENOSF1, BORCS5, EIF3M, CRHR2, PRICKLE4, CGAS, XIAP,
HSD17B13, DYM, HOMER3, CHODL, CIMAP3, UBN2, ZNF320, PLAC9, MLLT10, MIR1244-1, FCAMR, DPAGT1, CEP78, PTPRA, LITAF, PSPN, GUCY2EP, ARRDC3, BLOC1S5-TXNDC5, IL6ST, MTFR1L, MIR514A1, AIMP2, FAM153B, KIF1A,
TAS1R1, RNASE11, SEPTIN9, LINC00652, C1QL4, TBL2, H2AC15, BLOC1S1-RDH5, RTKN, SLC12A5, ETV1, PTPN3, SMIM43, MCPH1, GPI, A2ML1, NIPSNAP2, DND1, MIR132, FBXL12, KDM4D, MAML1, OSBPL10, PCNA-AS1, FAM3B,
PJVK, HHEX, TTLL12, TMC7, XDH, LYAR, CNEP1R1, YY1AP1, FAM177A1, SNHG3, FXYD6, MZT1, ATXN3, SLC25A25, MED1, KRT25, TAFA4, TGM7, OR4F3, MSRB3, SELENOW, NEBL, NFYC, MAPK6, PPIAL4C,
ALG3, CYBC1, TMEM14A, RPS26, CIAO2B, ERCC6, PCDHA1, PNPLA6, CDRT15P3, EGR2, SNORD116-9, FCRL2, TRIM40, UBASH3B, GRIA2, RSL1D1, CCL18, SF3B5, CORO6, CMTM6, XKR3, TEAD1, KIF4A, MAGEL2, S100A7A,
MIR122, YTHDF2, ARFGAP3, TSLIG3A, MIR1324, MORC2, WSCD1, CCNI, KLRA1P, RBM19, TMEM64, FAM78B, MRPS21, MIR520A, IMPACT, USP15, IPCEF1, WDR3, SLITRK2, POLN, OR4F16, NODAL, BAZ1B, LAMTOR2, UCN3,
ACSM1, VPS33B, ZFYVE19, PAK1, RUFY4, IL12RB1, FANCL, POLH, KCNH8, PSPH, DLC1, RNF13, SRSF2, MIR138-2, TMEM121, UBR3, FGFR1, IK, SERP1, CLCA1, ITPRID2, LARP7, LGALS17A, LPIN1, KCND2,
TPD52, AP3D1, LINS1, RAI14, LOC200772, ATG4C, CHRM5, ALDH3A2, EXT2, OR8A1, ZNF337, VCF1, CEACAM5, UBL4B, RBM14, BAZ1A, PHKA2, RABGGTA, CTSC, TBCCD1, CLEC9A, NANOGNB, OR2AK2, MIR3935, LLGL1,
DOC2GP, MRPS6, NEUROD4, PRR23B, SUN2, CD83, MTPAP, MIR890, BDNF, FHL1, CSMD2, RLN2, GFRA1, LURAP1L, COL17A1, LSR, METTL2B, CIRBP-AS1, ACTR3BP2, TMPO, FAM120A, SLC25A44, MAPK9, FBXW12, MIR3662,
SERPINE3, MATCAP2, TET3, OR51B6, CSPG5, FOXL2NB, IAH1, UTP14C, CARMIL1, WFDC8, RAD51, MKS1, HCP5, RAB39A, RGS22, MARCHF2, TRPV2, SPDYA, CCT6A2P, HAPLN1, PHACTR3, RFC2, SLC18B1, WNT2, FYTTD1,
HNRNPL, PRCD, WNT1, MIR1178, SNORD116-6, DIPK2A, PPL, MEPE, GPR179, HIP1R, NKTR, SERPINB2, NCF1C, LINC00685, MCHR1, NOS3, ASAH2, CHST8, MIR548M, SLC2A9, MKRN3, ZNF287, SUMF1, OR6W1P, TMEM86A,
FRRS1, GTPBP6, CBX6, DIS3L, CERS6, FABP6, RALGPS2, TRAF3IP2, SAA3P, FIGNL1, IGFL1, TACC1, RFC3, TMEM244, GP1BA, HNRNPH3, FRZB, TEX11, CRHR1, CCNC, MIR4283-2, OR6C6, SPG21, PXT1, PCDHGC5,
NMBR, STXBP5, RPL32, KRTAP4-8, GOLT1B, ADAM17, HTR3A, NMUR2, PURG, FKBP9P1, PPP1R11, ZNF350, SREK1, SCFD2, FITM2, KIF15, GARIN6, MRPL1, NT5C1A, RSPRY1, TBC1D7, ZNF716, WARS1, HOOK1, ZCCHC18,
SERPINB8, NGB, BAIAP3, SLC1A1, PAPPA, CPSF3, PWAR5, ZNF75A, TRIM24, RIMS2, TPM3, PABIR3, LCE1E, PPIL2, PFKFB1, LINC00320, ATP5MC1, SEPT5-GP1BB, NOTO, ITM2B, LINC00290, ISLR2, EYA3, CHPF, CPNE1,
BLZF1, CEACAM16, ZCCHC4, UNC13C, RNY5, TRAPPC2L, ASH2L, HTR2B, FREM2, GPCPD1, PCSK5, CBX2, CCDC186, ATP4B, GPC6, RASD1, SH3KBP1, SNORD115-19, ADGRF5, COPS2, INTS2, ZNF878, CCDC51, H2AC13, UBE2D3,
DNALI1, MAPKAPK5, ZC3H8, CAMK2G, COG3, LYG2, CCDC122, LOC392232, FLJ13224, DROSHA, FHIP2A, FKBP4, TMEM150C, LYRM2, FAHD2B, OR51A4, MIR3610, SPANXN5, LOC286238, RABEP2, LDLRAD4, EMC10, ZNF821, FBN1, JAML,
SYCP2L, MIR34B, KRTAP17-1, APOL6, RAC2, DNAAF5, RRAGA, MYO10, HSD3B2, ARRDC1-AS1, SKP1, FBXO4, F10, NAPRT, ZFYVE1, HES3, FRMD4B, TCP11L1, MIR1305, TMEM170B, PHF6, TCEAL3, SLC4A5, LINC00336, CLIC5,
NIPA1, ERI3, MVK, PER3P1, SSTR4, AK3, MDH1, ATXN7L1, CCDC33, TLE3, ZNF655, SPIN2B, CHTF8, AKIRIN1, B4GALT6, KCNQ4, COX7B2, GPRIN1, IPO11, PWRN1, SNORA7A, BICD2, SPINK4, LOC100129361, PUM3,
RAB43, ZBED8L, ZSCAN20, CETN1, BPIFB4, MIR1244-3, MBD3L1, DENND10P1, GABRA2, ISYNA1, KCNIP4, CLPTM1, DNAJB13, FBXW8, RCN2, PTS, REXO1L2P, MPHOSPH6, NEDD8-MDP1, KLHDC8A, ATP6V1G2-DDX39B, DCAKD, OCIAD1, RPA4, SELENOT,
SESN1, VPS26A, RAPGEF4, TCF19, EGLN3, LOC648987, LKAAEAR1, SLC4A2, GK3, TBR1, PSAT1, OR5B21, DNMT3A, RAP1B, GTF2IRD1, SAMD13, ATOH7, FLVCR1-DT, CNTN3, ZBTB24, NMUR1, THSD7B, DCAF12L2, GPR6, SLC25A26,
UTS2, MATN3, DRC5, SAMD8, C17orf75, HEXA, ZNF668, TMCC3, SNRPB, KLK10, CNST, AGTR2, PSMB10, DLK2, LOC100130987, SPATA31F1, DNAJB2, RNF141, PFKP, OR1L1, TARP, TBCE, ATP5PD, SLC1A2, ANKRD44,
LDAH, COMMD4, YAE1, TYW2, CXCL2, LOC100288570, SDC4P, EMILIN3, MEG8, P3H1, CSNK1G1, ZNF404, GRM2, RPS27, SVIL, BIRC2, NTN1, ARHGAP44, ANKRD36BP1, ATRX, LINC01553, AFAP1L2, STAG3L4, MAOB, LILRA6,
TRIM37, CEP162, RBBP5, ZNF83, KRTAP10-8, TSC22D4, SIGLEC6, GPR31, TEFM, SLC1A7, IARS1, MAP7, GPT2, KCNAB2, POM121C, BAK1, PGAP2, KRTDAP, NPY4R, BCAR1, DOCK1, LINC00242, OR2T11, LINC00052, GYPC,
RNF133, LENEP, SLC2A12, NEU1, CIB3, POPDC3, PRSS3, RBM4, SIDT1, CCDC9B, DNAH17, FBXW7, MIR3910-1, DYNC2H1, FBXO46, COA1, ZNF322, ACOT1, RHEX, KLHL7, AFG3L2, ZNF680, UCA1, LINC02716, NRBF2,
TUBG1, HNRNPD, PTCHD4, RNF44, REST, FGD2, MIR570, SERAC1, HMGA1, OSM, LOC200726, RNF139, HTR3D, SPRY3, TOP6BL, PSMC2, CDC14A, ADAMDEC1, RAB2B, SYNJ2, CDH24, SNRPD2P2, LHX1, CLSTN2, ZNF831,
NR1D1, PRKAB1, OR2F1, EIF1AD, CD300LB, PCDH19, NBPF14, ARHGEF7, ARPC2, ERMARD, STYXL1, TMEFF2, GOT1, JMJD1C, BPHL, RRAS2, PIK3R6, MTHFD2L, TMEM61, VGLL3, MIR3666, AMPD3, KNG1, PRR5L, ABHD14A,
SNORA51, HMGA1P7, PRKAG2, SATB1, OR51L1, SETD2, PRKCI, HYDIN, MIR559, SLC6A2, WARS2, PLB1, LOC145474, NOL6, SLF1, P2RY12, PPP6R3, FILIP1L, ZMYM3, FRA10AC1, NUF2, GLMP, PPIAL4A, METTL23, SP110,
ZNF37A, UBAC2, APCDD1, VTA1, PLPP6, TSKS, SNORD35A, DPRX, OR12D2, PAG1, NRXN3, PIP5K1P1, OSGIN2, CERS4, SLC26A8, HINT2, UBE2NL, TNPO2, FGF12, LOC283194, ITGBL1, COMMD8, FLOT1, VPS37A, GUCY2D,
ARMC10, RSRC2, PRRG1, RFPL4B, NDUFAF7, POP7, LOC100233156, MIR761, DSTYK, GPX2, ZC3H14, LGALS13, LRRC10B, MYL1, PDIA4, CAV2, CDCA5, CT47B1, BAGE5, AZGP1, RFPL3S, MIR578, GABRA6, CLEC17A, TACC2,
ADAMTS19, IHO1, MSL2, TMEM79, MEMO1, IL18, FUT8, FBH1, CCR6, HEYL, OR5K3, JAM3, SLC25A38, STEAP1, GPAT2, CXCL5, SLCO2A1, BEND5, GCOM1, MTHFS, ACTN2, GFPT1, HMCES, PHB2, C4orf36,
OOEP, SLC6A12, THUMPD3, ERMN, RAPSN, MIR548F1, UBE2T, FBXO5, LCMT1, PRIM2, PLA2G2E, IFT43, RBM5, XPNPEP2, CGNL1, BZW1, SIRT1, KNCN, BEX5, ABHD1, KCTD13, SLC24A4, MIR1297, DEFB1, SPATA31D3,
VPS13B, FBLIM1, AFG2B, KCTD18, SPATA31D5P, PPP1R2, MIR302B, TIGD4, SLC6A3, ZNF497, NFKBIA, SKIC8, BCL2A1, SNORD116-2, BTBD18, HCN2, PZP, PCDHB19P, PLS3, IQCH, LSM1, ZDHHC17, GNG7, HMGCL, ASPN,
SDCBP, ZKSCAN8P1, DUT, CADM2, SH2D3C, TICAM2, UBE2Q1, COL24A1, PDK2, CYP1A1, MCRS1, XPO4, CYP2S1, MED15, CETN4P, LPCAT3, SNORD116-3, TRIM34, MTMR4, SIDT2, BEND6, VWCE, P4HB, RXFP1, DLG2,
MRAS, OR2A12, SEMA4B, SMAD1, KRTAP9-9, INKA2, AJUBA, SYNCRIP, OR8S1, MYLK, TEKT1, SLC39A4, SULT4A1, TMEM17, MTMR7, MIER1, OR10A7, SPATA31D4, ST8SIA1, TANC2, BEST3, H2AC20, CDK10, FAP, ST7-AS1,
TMPRSS2, LUZP4, PAM, KLHL8, SMG1, MYO5B, VWC2, MCUR1, SLC17A3, OR1J2, BEST2, OSGEPL1, MIR454, RPL18AP3, HSD3B7, WASH7P, ZNF780B, RASIP1, NLRP11, LHFPL7, ZNF875, FAM9C, ZNF536, DPF2, COMT,
MAT2B, ARPP19, SFXN2, RBBP8, KLF14, SDHC, TRAF3IP3, SPACA9, SCEL, PECR, TFF1, SNORA14A, CEACAM18, MIR514A2, IFNL2, NSUN2, LOC286094, SLC16A1, SSPN, ARL8B, LINC02167, SLC35E2A, SNX4, TIMD4, ARF2P,
GLMN, NWD1, MED4, SCARNA16, TBC1D2, MIR1295A, MIR3648-1, CEP72, PIK3R1, BRINP2, ACP5, C1orf210, SLC35E1, LEFTY2, IKZF4, HBE1, OR56A4, RCAN3, BBS1, ADD3, PLEKHG2, RP1L1, OR8I2, SNORD20, SLC9A3,
LACC1, ASL, NEURL1B, PFKM, GPHRB, RPL17, SPHKAP, ZNF100, BEX1, ARMCX5, TM4SF19, PDE1C, TGFB1I1, ALKBH1, AMY1A, ATP5PF, ENAM, VAV1, LINC02381, FTH1, FPR2, MAX, OR1E2, FERD3L, KAZALD1,
USH1C, HSD3B1, ZNF776, CSGALNACT2, COLGALT1, C8orf44, EIF2AK2, SLAMF7, ZMAT1, OR6C76, LRRC3B, TMEM130, ZNF713, KRTAP1-1, NPAP1, ADGRF1, PNLIPRP1, ZNF688, CCDC142, ADAM32, SAMD3, MIR2053, TMEM200A, SLC30A8, DEFB112,
ZFAND6, SPTBN4, PCNT, HERC2P7, TERT, SCO2, LTBR, DNAJC27, DNAJB1, L3MBTL3, TM2D1, DDX46, WFDC9, OR2H2, FOXD4L4, NIPBL, DNAI3, MIR365A, CALN1, IKBIP, SH3BGRL2, PTPRO, LCE3C, SIGLECL1, YBX3,
RADX, HEY2, RNF215, HCRTR2, LIPI, SLED1, SAMD15, ZSWIM3, ZFYVE27, SETDB2, ABTB3, CNPY4, MAGT1, MIR4308, AAAS, MED14, RNASE12, TDRD9, YJU2, SPOUT1, MIR521-1, F3, ARL3, KATNA1, CDC7,
MIR3142, TUBGCP3, ADTRP, ARHGAP31, GABRA1, KCNA10, PDCD6IP, BICD1, ANKRD34C, MDFIC, ZNF607, TP63, DBNL, ATP6V0D2, IL20, MIR4318, SGK2, TTC3, MAGEE1, RASEF, SSTR1, GUCD1, CYLC2, HAS3, RPL18A,
COPS6, KIF26A, ZBTB35, HBP1, SH3D19, SP140, RBM11, PPFIA2, AGFG2, OR1C1, SNURF, PADI1, ANKRD36B, SMOC1, TRHDE, HELB, RANBP17, HDGF, CMAHP, TNN, TACR1, MON2, GNA11, TIGAR, ZNF485,
CCPG1, MAPKAPK2, KCNQ1, CCL14, C14orf39, MIR193A, KCNIP2, SYS1-DBNDD2, DCN, FHL5, KDM6A, FAF2, XAGE3, TAAR2, STARD3NL, ZNF200, RBCK1, NGLY1, ZNF26, MIR3123, KDF1, MOSPD2, NCAPD2, LDHB, SLC9A7,
SNORD15B, ABCG4, GLB1L2, MSI2, MID1, PNMA2, CYP17A1, RBM4B, TSLIG3C, PGCKA1, HSPA13, ZBTB3, PSRC1, IDE, ZNF709, FMO6P, CST1, STPG3, NUP37, MIR4317, CFAP300, P2RY1, ASB10, MLF2, BBS5,
MTF1, B3GAT3, PPP6R1, NME2, MTMR8, ZNF549, PMS1, SNRPN, SOX30, BCL11B, CWC27, COQ7, TMEM165, AOX1, SEC14L4, RAB5IF, MIR140, KAZN, LOC100506730, SHANK2, MIR1180, WDSUB1, SYT10, PCDHGA10, RSBN1L,
ACTR6, PRR11, HTR1A, ANLN, APBB1, FCGR1BP, ZNF829, PPIL4, ESF1, PFN2, PPP1CB, EPS8L2, RFC5, VCY1B, COL4A1, MIR449C, LY6G6E, MIR590, EPS15, NLRP2, ZNF671, MYO5A, SULT1A1, BTNL3, PCDHB18P,
SYT2, AKR1C8, THRSP, AMER3, LILRA5, FADS1, KMT5A, CYP26C1, UBE2H, ANAPC15, IFNA7, AIMP1, CCDC134, SYF2, SEMA7A, INPP1, NID2, TMEM105, NCF2, TFDP1, GRXCR2, VAMP7, OR2F2, ZNF701, AFP,
ZNF644, CCIN, CDH17, LOC440895, PHYH, IGSF1, MIR30B, MYCNOS, PRRT3, MARK4, MIR548C, SPIN2A, S100P, LOC285484, MIR3178, OR52E6, SMYD2, MYO1H, ING3, CCL11, MINDY3, NCALD, NEDD4L, C5orf24, LOC646471,
LINC00515, WEE1, CLDN10, FBXL13, RAB6A, MIR548G, LCE3E, SNORD81, TEX15, TBL1Y, P2RX1, SUMO3, USP51, DEGS2, MIR4329, LBR, SYCP3, BRCA1, RBFOX2, MAGED2, TTTY1B, DNAJC25, ILDR1, EXOSC9, SSTR5,
DICER1, PGF, PARVB, TFIP11, OLFM3, LYVE1, PLXNC1, TMEM91, ZNF648, TDO2, BCKDHB, OR2L8, LIPT2, KRTAP4-11, OPRM1, AQP5, PALM2AKAP2, SNORD119, DBIL5P2, CEP63, ENGASE, VDAC1, SNORA30, CEACAM8, USP28,
GUCY1A1, THSD4, NETO2, ZNF518B, HPVC1, PLA2R1, MIR759, SVOP, RAVER2, EMC7, IFT52, CDSN, KCNG2, LEKR1, SNORD93, SLC12A3, AURKC, WBP11P1, ZNF420, RIPOR3, SETD1A, CNTNAP2, BBS12, CD300LD, METTL2A,
CSN3, MIR512-1, SELENOV, DNAAF2, MRTFA, THG1L, OR10J5, MS4A12, AKIRIN2, POLR2M, SAP25, TSBP1, SLC43A2, TRIM27, DNAJB9, AQP7, SLC35F3, GABRA4, TYK2, DELE1, MPHOSPH9, MIR892A, TKTL1, TMEM132B, GSTM1,
DUSP3, C2orf80, DSG3, DHFR, MIR514A3, TNFRSF11B, ERCC8, HERC6, MIR3914-1, GPC5, GINS3, SNORD115-18, ZC3H12B, BMPR2, MIR302D, CST4, CCDC190, OR13C3, REXO1L1P, NXPE2, TTC9, MITF, PLAUR, UBE2F-SCLY, LINC00313,
SPATC1L, SMIM12, FAM9A, H3C1, CES1P2, TIPE3, ANKRD16, CCNG2, RPS12, PPP1R27, OR11H4, DLGAP2, IMPA2, ZNF844, PNRC2, INTS5, FUT3, CXCL14, MPPED2, TMEM150A, SPATA31J1, MSTO2P, PAGE1, TRIM42, SIAH1,
LOC729080, TMEM256, ADGRF4, LOC401242, ZNF334, RBFA, CCN6, ADAMTS20, ANK3, ZFAND2A, LSM5, TNFRSF21, GSTO2, SNORD116-28, DNAJB14, GSTM5, MARCHF10, ZZEF1, RPN2, FLOT2, RAD51D, SLCO4A1, CTR9, RABEP1, ATL1,
PLA2G6, VPS8, SSC4D, ZFP57, LRP1B, MSRA, ICOSLG, ZC3HAV1L, FBXO27, C1orf94, SLC29A2, SRSF11, PCDH11X, ESRRA, ATP5MC2, NDE1, ARAF, EEF1AKMT1, TMEM67, DCAF15, HINFP, ECHDC2, CAPN9, SEMA3D, SEC11A,
TRIM69, ZNF385B, MAGEA12, TENT5D, NSMCE1, PUS3, MESP1, TMSB10, SPAG5, EPO, SLC45A3, GPX8, CEP192, RABIF, PELP1, NFRKB, PLEKHJ1, SLC10A6, STARD6, PLPP5, SAXO1, MCM8, PDE1B, SLC39A14, TXNRD3,
PREPL, ECE1, GPBP1, FMNL3, C1QTNF9B, CIZ1, TOP2B, SNAI1, MYPN, MASP1, ARR3, EIF4EBP2, VENTXP1, ALYREF, DDO, MYOM1, OR6P1, RARG, RTL8B, MLIP, NCAPG2, BROX, HMGCR, VPS4B, DNMBP-AS1,
SPMIP9, ARL2BP, ABLIM3, PCDHB8, LRRC8D, TMEM158, CFAP184, EXTL3, LMO3, SIAE, MIR149, COPRS, MIR3687-1, CERS2, SNRNP25, NOTCH4, HIGD1C, GLUD1, TTBK2, DACH1, ALG2, SNORD47, RUNX1-IT1, ASZ1, EPB41L4A-AS1,
CXCR3, KATNAL1, XRN1, ZNF175, ANKHD1, SYNE1, IL13RA1, LOC340107, DDX39A, SLC22A2, CPT1A, CDH12, MIR3169, CEP135, DGKE, KRTAP23-1, RABEPK, GNG10, MGLL, PDC, ZNF121, CNTNAP1, NRCAM, ERG, DIP2B,
AMPD2, FGB, TTC9C, LOC100132287, MIR498, GPR143, ENKD1, MAP2, SMIM7, FADS6, CPLX2, SLC16A2, SH3BP5, VIPAS39, C19orf18, TTC13, LIG4, TRMT13, UNG, TMX3, WDR20, DUSP22, RPS27A, H2BC18, RFX6,
CHAF1B, PPM1A, PPRC1, HK1, CASQ1, TMC5, KCNK10, VDAC2, UGT2A2, SPATA16, KRTAP6-3, PALMD, KRT77, PITX2, CFAP45, ZNF780A, RHOC, DEFB105A, TCEANC, CDV3, CCDC198, PILRB, UBE2D1, SNORA68, SNORA25,
NNAT, SNORD82, ZNF649, RHAG, FOXRED1, HOXC6, MIR563, KRTAP21-3, CLDN18, RORA, ACSM4, FOXD4L5, MIR517B, ZNF606, CLIP2, JHY, FMR1-AS1, CDRT4, OR13C8, FBXL5, ACAP2, PRRT4, PPP1R13B, ZDHHC15, GGA2,
RNLS, DDX39B, GBP4, RTN1, MAMDC2, CLEC10A, TNK1, GABBR1, DMD, ZBTB34, VCPKMT, KALRN, TANGO6, LRRC36, DCLK1, CARD8, MYO3B, TATDN3, SLMO2-ATP5E, LRATD2, RNF39, C19orf47, TG, DGAT2L6, MTRFR,
SNX11, C8orf58, LOC286367, SLC8A1, ANKRA2, RPL13, VPS36, MYG1, NIT1, REXO1, EDA, DTYMK, ROR2, ZNF436-AS1, KATNIP, FGA, TCEAL8, YME1L1, OR8H1, ICA1, CDH9, CALM2, ILDR2, CYP4F11, S100A12,
OR2T2, LMNB1, FRYL, SEC14L1, WBP11, RAP1GDS1, CDYL2, HYI, AP2A1, ZNF847P, TNPO1, CCNB3, ZNF567, ARHGAP5, ZNF217, ABCC1, SMNDC1, C1QTNF7, C6orf52, MBD4, URB2, SNORD95, MEOX1, NFATC2, PP2D1,
ZFHX4, TRIM16, PYGL, CHEK1, SDR42E1, TIRAP, ZNF430, MIR3688-1, KAAG1, CHST11, TTC38, DENND3, RAB6B, MAP7D3, ICAM1, PRR3, NECAB1, PGAP3, TMED8, ARSD, DTWD1, ELOA2, CRTAP, EIF3K, SPART,
MRGPRX3, RASGRP1, ITIH3, TUBA3E, ZNF692, USP18, CT47A7, BTBD17, GCK, SUPT6H, NMRK2, HEXIM2, ITGAV, DDX55, OR2T35, WFDC10B, MAEA, TMEM44, CENPK, LRRTM4, EXOSC1, MFSD6, BTLA, H2AZ2, FPR1,
IBSP, NKX2-6, C14orf93, STING1, SORBS1, SMIM14, SLF2, POLR1E, ANKRD35, BTN1A1, ERGIC2, UBA5, GCA, GATC, PCDHB15, AZI2, MIR575, AP3S2, HSPA14, FIG4, DAPK1, RBM33, SELL, LINC00575, SZRD1,
TRIM26, PLA2G4C, ROBO3, ZNF25, LOC100133331, PDYN, WFDC5, THAP3, RSPH9, CD69, HSD17B4, GLS2, SENP6, EVI5L, MRPL34, CDK2, MYO1A, MIR510, TXLNGY, RPS3A, CD46, TFCP2, MGST1, OR10AD1, TNF,
INPP4A, NCOA4, PCOTH, ST6GALNAC5, LARP4, CLRN1-AS1, COMMD2, NHS, VPS13D, C20orf203, PABIR1, CYBRD1, LENG1, MAN1A2, H2AC16, CEP112, MARVELD2, PIGX, PPBP, LOC143666, ZNF311, ASGR2, MIR302F, SNORD114-6, PDILT,
EBNA1BP2, SPEG, TMED1, ZKSCAN3, MYO18A, OTUD6B, CTNNA2, GPLD1, CXCL3, ACTRT1, RGS21, DPY30, FYCO1, KRT18, KIR3DL3, ABHD2, ZNF20, MIR622, ELAC1, UCHL5, MALSU1, SNORA80E, ORC4, H1-4, PLCB3,
OR2L3, KDM1B, GNAI2, ZNF675, MSH3, FLJ42393, OR4F29, SFPQ, RHD, EIF5A, TGFBRAP1, SNORD116-4, TREML5P, RRN3, BRSK1, ECE2, BAGE4, SNORD59A, TDRD10, MAF1, EID2, FNDC7, LOC100507334, TMOD1, ANKRD22,
SLC10A1, REG3G, GK2, PRC1, ZNF10, ATP6V0E2, SNORD86, ZBTB5, ELOA3P, SYT6, SYNPR, MAD2L1BP, LRFN2, SYTL4, GRIA4, TRIQK, TDRD3, CASP4, KCNK13, PSMC5, PARD3, CDYL, DPP10, ARVCF, AKR1C2,
TCF7L2, H2BW2, BPTF, IFT27, MIR766, FKBP2, CFAP298, NAP1L1, SLC12A4, RAB3D, IFNAR2, POT1, FOLR2, RDH16, PRSS8, MPEG1, MKX, CRYGN, PLD5, ACTA1, DNAJC28, REV1, RCC1, HNRNPA1, SERINC2,
LINC00471, MIR3671, AQP8, SPIC, HCG26, FBXO9, NARF, ASAP2, ACTR1A, CNNM4, MIR891B, HOXC5, NFKB2, SLC30A1, BAGE3, CXCL6, DDHD2, SBF1P1, RNF38, DIO2, CCDC90B, GCH1, GAPVD1, SPECC1, ELK1,
HIP1, BEND3, MMP11, DHRS4-AS1, ZNF436, TFEB, TNNT1, TSHB, PNPLA4, MIR3945, HIGD1A, EFHC2, DNAJA4, FRMD4A, PLVAP, LCN6, PTPRB, OGN, ZNF281, CDK17, OR5A2, SMAD5, LAS1L, IMMP1L, CDC26,
ZNF177, GOLGA6L10, NR1D2, PRDM7, ITK, MAN2C1, ETS2, OR4F21, DTNA, HAS2, QTRT2, OR5AK4P, DNAH6, WFDC10A, NDUFS1, RANBP6, ARHGEF38, GATA2, SNHG8, CDCA7, PARG, GYS1, NUFIP2, MILR1, CASP12,
CDC42SE1, HOXC4, PTMS, ABHD4, SLC16A5, NDUFB3, ENAH, CD302, H1-3, COL13A1, CCDC169, TPRG1, DLGAP4, OR4Q3, RPS10, PLK4, CSPP1, NELL2, ITPRID1, SYT15, SMC6, UBE3A, SMAD3, GPR173, LINC00184,
MMD, FERRY3, PDLIM5, PIPSL, FCER2, HIBCH, TMIGD2, PDE5A, MIR330, C1orf115, BICC1, LAMA2, CARD14, FZD5, DCUN1D4, CTSG, SDK1, DTX3L, CFAP144, SLC25A28, MLEC, CHRM3, BSCL2, NINJ1, DDX5,
CNNM1, GALNT6, IGF1, CENPE, NDUFB9, PAFAH1B3, GOT1L1, BRD2, HTRA4, INPP5F, SYCP1, SPACA1, EFHB, OR14C36, PHACTR2, ASTN1, BAG6, S100A11, NEK6, EFCAB9, SLC51B, PTPRN, DLL1, ATP13A4, GLA,
RIOK2, ATG16L2, DAXX, RAD17, TEX56P, ZMYND19, OR5AS1, AK9, VASP, MIR1538, ENPEP, PDE4DIP, ZFYVE26, ARL15, CYP2R1, GLRX2, BRD3OS, ATP11B, NDUFA8, GHDC, NAA30, ODF2, TIMCC, GTPBP3, RTP1,
RPL37A, MTREX, BTBD8, UAP1, MYRIP, TCAF2, RNF26, TFB1M, MSTO1, SYNPO, TERB2, MYO1B, C4orf33, KRTAP5-1, CCDC196, DLG3, REPS1, WDR55, ICA1L, MIR2909, RSPO3, VMAC, SLC24A1, LRRC37A3, FGD4,
GP2, KAT8, SPG7, RAB3IP, FAM53C, MTUS1, PRRC2A, RBFOX1, FAM106C, ABO, AMN1, SNORD46, FXYD6-FXYD2, CLMP, GPR157, SRSF8, DERA, ZBTB17, RPL31, HNF1A-AS1, SLC7A8, VWF, MKLN1, MECOM, CCN4,
LOC613037, FOXK2, ADAM21, NOL8, OR5A1, PRDM15, IQCN, CSF1, GUCA1C, WIPF3, LY6G6F, OR51I2, PRAMEF2, WLS, NIP7, SNORD115-17, TRIM39, TSPEAR, PLEKHO1, GLYAT, PDE4B, F12, NDUFAF1, WDR47, TAAR5,
GATB, POMZP3, CCND1, PRDM9, ABI2, PCDHGB7, ZBED5, SYTL2, TRAPPC8, FOXF2, PRG2, ARCN1, BPIFA1, IGSF5, RASSF6, COPB2, RHCE, PEBP4, SWT1, TBC1D14, PTX3, NOL9, LOC100132062, LOC100335030, NKG7,
FLJ37201, HSF2, SANBR, CLEC16A, GABRR1, SLC27A1, GRIN2A, PSMG2, AK2, LILRA2, MIR671, GLRB, TMEM8B, ZMYM5, MRRF, ST20, NABP1, FOXO3B, NT5C3A, OR10T2, ZNF804A, LOC441025, HIKESHI, MIR302A, SLC45A2,
BMX, NEDD8, TRIM62, HLA-F, NPY5R, NAA35, SNX2, MIR1245A, LOC100130093, WAC, CDC42EP3, MSANTD4, LATS2, CABLES1, SNORD103C, ZNF367, LSM2, SLC25A53, ME1, ZFP92, TSPAN16, EHD2, GRIA1, ZNF571, PPP1R12B,
FOXA1, NPVF, MRFAP1, MIR1244-2, LOC341056, KDM5D, TOMM7, BAGE2, MRPS18A, PLEKHB2, C7orf57, SERPINB9, CDKL3, MIR665, NPBWR1, SLC39A5, YWHAH, ASB5, ZMYM2, ZBTB4, RNF6, NDUFS4, GABRA3, SDF2L1, UBE2F,
ZBTB20, SOCS7, ATG4B, CCNO, PRR30, MUC16, TM7SF3, IPO8, CDC23, LINGO2, GZMB, GCNT2, TMEM11, PIK3C2B, PPIG, DSC1, TLR3, MIR941-2, TNRC6A, TNFRSF10A-DT, ECI2, NR2E1, NR5A2, IFNB1, TNXB,
MEGF11, MIR1539, ZNF233, PLEKHA8P1, SEPTIN8, ZNF331, MBNL3, LRGUK, NAA20, EPC1, GLT8D2, F8A1, SMARCD3, NDUFA12, HNF1A, JRKL, LGALSL, ANKRD6, CCNP, MIR512-2, DPH3P1, MAP3K9, OR2J3, LMBR1, SARNP,
TGFBR2, LZIC, LRIG3, GJB1, ERAL1, PEF1, DEFB105B, SPSB3, ALDH5A1, RALGAPA1, CD53, FOXD2, BAGE, RFFL, AVPR1B, SINHCAF, COQ10A, LAMP5, UHMK1, DAOA, ALDOA, PLSCR2, OPALIN, CROT, PGS1,
S100G, CSNK1A1P1, PRKCA, TRIM32, GPX5, DNAJC25-GNG10, MIR2117, SGPP2, SPON1, TMCO4, MAP2K4, COMMD6, CNTLN, CSNK2A3, COX10, CAPN7, NDUFA2, IL37, FRRS1L, IFRD1, MIR3117, NEK2, UBFD1, PTPRZ1, KIF18B,
PRKCH, TRAF5, TMEM94, LPXN, WFDC2, CST6, MFN2, ZNF619, RILP, POGLUT2, PHB1, PLPPR5, SHE, RNASEH2A, HLA-H, SNORD113-2, ETV3, CNTNAP4, RAB27A, DCDC1, CELA1, IGSF10, CRHBP, CD48, FBXL3,
OR4P4, OPCML, CDK13, FAM13C, C8orf76, CCDC59, PCDHGA1, MIR718, ARPC3, FAF1, DBI

Gene list: HOXA5
homeobox A5. In vertebrates, the genes encoding the class of transcription factors called homeobox genes are found in clusters named A, B, C, and D on four separate chromosomes. Expression of these proteins is spatially and temporally regulated during embryonic development. This gene is part of the A cluster on chromosome 7 and encodes a DNA-binding transcription factor which may regulate gene expression, morphogenesis, and differentiation. Methylation of this gene may result in the loss of its expression and, since the encoded protein upregulates the tumor suppressor p53, this protein may play an important role in tumorigenesis. [provided by RefSeq, Jul 2008] (NCBI Entrez Gene Database, 3202)
Link: http://www.ncbi.nlm.nih.gov/gene/3202
